Organism: Xenopus laevis
Source: Gene Ontology annotations
Aspect: molecular function
Evidence codes: IEA electronic annotation

Genes annotated directly: enables, IEA (20):
abhd10.L, abhd17a.L, abhd17a.S, abhd17b.L, abhd17b.S, abhd17c.L, abhd17c.S, cln5.L, desi1.L, desi1.S, desi2.L, desi2.S, desi2l.L, lypla1.L, lypla1.S, lypla2.L, lypla2.S, lyplal1.L, ppt1.L, ppt1.S

GO term: palmitoyl-(protein) hydrolase activity
Catalysis of the reaction: palmitoyl-protein + H2O = palmitate + protein.
Identifier: GO:0008474
Synonyms: palmitoyl-protein hydrolase activity; palmitoyl-protein thioesterase activity; palmitoyl-protein thiolesterase activity
Parent terms: is a thiolester hydrolase activity; is a palmitoyl hydrolase activity; is a catalytic activity, acting on a protein
